# Base excision repair

Organism: Mus musculus
Source: miEAA, KEGG mature

microRNAs (60):
mmu-miR-449a-5p mmu-miR-203-3p mmu-miR-3473c mmu-miR-1195 mmu-miR-216a-5p mmu-miR-7a-5p mmu-miR-142a-3p mmu-miR-135b-5p mmu-miR-532-5p mmu-miR-3470a mmu-miR-34a-5p mmu-miR-129-5p mmu-miR-339-5p mmu-miR-466o-5p mmu-miR-34c-5p mmu-miR-669f-3p mmu-miR-466f-3p mmu-miR-297b-3p mmu-miR-466n-3p mmu-miR-466b-5p mmu-miR-1199-5p mmu-miR-3065-5p mmu-miR-26a-5p mmu-miR-5135 mmu-miR-590-3p
mmu-miR-1264-3p mmu-miR-466e-3p mmu-miR-124-3p mmu-miR-3082-5p mmu-miR-1306-5p mmu-miR-546 mmu-miR-376a-3p mmu-miR-10a-5p mmu-miR-23a-3p mmu-miR-135a-5p mmu-miR-466d-3p mmu-miR-298-5p mmu-miR-669m-3p mmu-miR-466a-3p mmu-miR-10b-5p mmu-miR-34b-5p mmu-miR-449c-5p mmu-miR-582-5p mmu-miR-511-5p mmu-miR-139-5p mmu-miR-449b mmu-miR-1896 mmu-miR-30e-5p mmu-miR-216b-5p mmu-miR-350-3p
mmu-miR-212-3p mmu-miR-467g mmu-miR-292a-5p mmu-miR-706 mmu-miR-709 mmu-miR-466c-5p mmu-miR-290a-5p mmu-miR-3108-5p mmu-miR-23b-3p mmu-miR-3089-5p
